Organism: Homo sapiens
Source: DisGeNET, curated associations
Class: Disease or Syndrome

Associated genes (5):
- IGHG1 (immunoglobulin heavy constant gamma 1 (G1m marker)): score 0.30; CTD; 1 papers
- IGHG2 (immunoglobulin heavy constant gamma 2 (G2m marker)): score 0.30; CTD; 1 papers
- IGKC (immunoglobulin kappa constant): score 0.30; CTD; 1 papers
- IL1RN (interleukin 1 receptor antagonist): score 0.30; CTD; 1 papers
- TARS1 (threonyl-tRNA synthetase 1): score 0.30; CTD; 1 papers

Disease: Myositis, Focal
UMLS: C0751357
